iris disease
Homo sapiens, DISEASES (Jensen lab), knowledge channel; confidence from 1 to 5

Diseases, dysfunctions, or disorders of or located in the iris.

Identifier: DOID:240
Synonyms: Iris Diseases
Parent terms: is a uveal disease
Child terms with annotated genes: anterior segment dysgenesis (6); aniridia (4)

Genes annotated directly (1):
- PAX6 (paired box 6): confidence 5, MedlinePlus

Further genes annotated to more specific terms (8):
- B3GLCT (beta 3-glucosyltransferase)
- BDNF (brain derived neurotrophic factor)
- CYP1B1 (cytochrome P450 family 1 subfamily B member 1)
- FOXC1 (forkhead box C1)
- ITPR1 (inositol 1,4,5-trisphosphate receptor type 1)
- PITX2 (paired like homeodomain 2)
- SOX2 (SRY-box transcription factor 2)
- WT1 (WT1 transcription factor)
